Organism: Homo sapiens
Source: ChEA3 tissue library, endocrine glands
Content: genes co-expressed with the factor in samples of this tissue

Co-expressed genes (300):
ZC3H12B, FDPSP8, RPL13P2, RP11-352E6.2, ZNF891, SUZ12P1, ZNF440, MTRNR2L7, ZNF845, NSUN6, CTD-2192J16.15, CTD-3035D6.1, RAB33B, HSD17B13, ARMH4, FKBP14, RPSAP75, ALKBH4, GATC, SPAAR, KCNG4, CTD-2026D20.3, XKR9, GPRASP3, RPL13P12,
MED6, RPLP0P2, RP11-848P1.9, AC093642.5, FAM161B, ELOCP33, WDR89, HSD17B2, RP11-465B22.3, CHEK2, AC129778.2, B3GNT4, ZNF701, A1BG, ULK2, CACNA1F, RP1-283E3.4, ANKRD62, MINDY2, RPL23AP57, ASB18, GTF2IP7, ZNF829, AC007969.5, RP1-72A23.3,
ERVMER34-1, CSF2RA, RPSAP15, AC025335.1, PFN1P2, RP11-353H3.1, SF3B6, TRPM8, CH17-472G23.2, LYPD5, FSCN3, MYT1L, RP11-829H16.2, AL023806.1, AQR, ZNF492, RAC1P9, AC018735.1, SLC38A9, ZNF321P, RP3-370M22.8, TTC16, DADB-127H9.10, DUSP19, ZNF141,
AC010970.2, ZNF584, SCHIP1, RP11-665C16.9, RHOH, MSANTD1, RP11-7F17.1, WNT9A, BMS1P2, DAMA-236L13.20, RPS11P7, ZNF684, ZFP92, CTD-2545G14.7, MTX1, RP11-234A1.1, HNRNPA1P40, TEDDM1, CTA-351J1.1, UTS2B, EXO5, MYB, SMCP, FTLP5, ICA1L,
SMIM26, RP11-458D21.5, EEF1A1P11, ZNF761, RSU1P2, RP11-134G8.6, ZNF169, IQCF4P, RP11-564A8.4, SPATA31D5P, PRRG4, CHRM2, SLC71A3P, DUXAP7, P4HA3, DLEU1, PTMAP2, RP11-209A2.1, ALDH8A1, AC006386.1, AC012005.1, TRAJ54, C4orf36, ANKRD30B, RPL5P17,
GBGT1, MYL12BP2, EEF1A1P9, OAS1, ZNF134, LYSET, RPS27AP1, RPL10AP6, NPAP1P2, TMEM182, CD48, EEF1A1P19, FAM180A, VDAC1P8, ZNF519, SLC25A51P1, CCDC157, OR6M3P, RP11-440I14.4, AC004813.1, AC243587.1, HMGN2P5, RP5-994D16.11, ZNF417, RP11-404O13.4,
NPM1P23, AF213884.1, CHL1, KRT77, RPSA2, PPP2R2B, CABP2, AC008065.1, MTHFD2L, C4BPA, RPS6KA5, CHCHD3, RP11-280O24.3, DECR2, RPS11P5, ZC3H6, FOXN3, GOLGA6L22, RP11-928F19.3, ROCK1P1, CTD-2073O6.1, RPL18AP15, CD180, PRAMEF31P, MICOS13,
VN1R33P, RP11-513O17.1, FMO9P, CCDC162P, FGFR3P5, OTOA, RPL39L, RP11-672F9.1, GPATCH2, CACNB4, GCC1, ACTG1P17, RPS4XP6, KIAA2012, SCML4, LRRC74BNL, LEPROTL1, BANF1P3, SACK1C, RP11-691N7.6, RPL29P19, AC005042.3, IL1RAP, KCNC2, RP11-613H2.1,
TMEM67, PPP2R1B, MYL6B, POLN, TMEM156, ZNF816, ZNF329, ACTG1P14, RPL23AP35, ACTG1P20, OR5AK2, HAUS5, ADAM20P1, DUXAP4, OR5AC4P, ZNF154, RP11-778D9.4, RP11-34P1.2, ERI3, RP11-231I13.2, WASL, TBCCD1, POTEA, DRAM1, ZNF215,
RHEX, ZNF605, PTH2, EEF1A1P7, ACSM4, ZNF548, ENTREP3, PMM2, OR7E156P, DHRS7B, HSP90AB2P, ZNF468, PIGL, RP11-383G10.3, ULK4P3, RP11-159H3.1, RPS26P28, ATP8A2P1, MME, RAD9B, RPS26P15, RP11-420H19.3, AGBL1, APOC1P1, CTCFL,
RP11-114H7.1, AC093106.4, PDP2, RP11-288H12.3, TMEM120B, HLA-L, CYP4A26P, CTD-2184D3.1, ZNF780A, ZNF442, CACNA1G, ATP7A, ACTBP2, CAMK2A, GMEB1, RPL5P9, AC083899.1, TACR2, CHP1, AC003958.1, KRT41P, RSU1P3, RP11-175B9.3, RP11-529H20.3, AKAP4,
VN1R64P, GIMD1, NUCLEOLINP1, AC010086.1, ADGRG4, RP11-69M1.3, AC096664.1, AC009362.2, CYP4F22, DCC, RPSAP19, RP11-745A24.2, RP11-118H4.1, RPSAP47, IFI27L2, RP11-343H5.4, RP11-560G2.2, RP11-408E5.4, LINC01347, ATXN3L, CTD-2301A4.1, ZNF385C, RP11-25H11.1, FTH1P8, AC008753.3

Transcription factor: ZNF525 (zinc finger protein 525)
